PMC11732233-mmc1.pdf-169-PDX1_PDX1
Homo sapiens, Harmonizome dataset Rummagene Transcription Factor Associations 2026

Study: PMC11732233
Set type: transcription factor
Association: gene-transcription factor associations from automated text-mining of biomedical literature
Measurement: association by text-mining

Genes (47):
ACAA1, AFF2, ANK2, ARF6, ASCC1, CBLC, CHFR, CYFIP1, DCBLD2, DEPP1, DPM1, EIF3J, GSTM1, H6PD, HEXB, HMBOX1, HNRNPAB, HSD17B7, HYAL4, KIF25, KLK7, ME2, MEGF9, MRPL4, NFKB1,
NR4A2, NUP50, PCDHB11, PDAP1, PDCD1, POLR2H, PPP2CB, RBPJL, RYBP, SGCA, SGSM2, SIRT7, SLBP, STK38, SUPT6H, TGFB1, THADA, THRA, TLE4, TMEM14B, UBOX5, ZMYM4
